Organism: Drosophila melanogaster
Source: Gene Ontology annotations
Aspect: molecular function
Evidence codes: IBA biological aspect of ancestor; IPI physical interaction

Genes annotated directly (2):
- tkv (thickveins): enables, IPI with Dad PMID:18588885
- sax (saxophone): enables, IPI with Dad PMID:18588885

Genes annotated directly: enables, IBA (4):
Dad, Mad, Med, Smox

GO term: I-SMAD binding
Binding to an inhibitory SMAD signaling protein.
Identifier: GO:0070411
Parent terms: is a SMAD binding
